# DENTAL CARIES (DECAYED, MISSING AND FILLED TEETH)

Organism: Homo sapiens
Source: Enrichr library GWAS Catalog 2025
Set type: genes mapped to variants associated with a trait
Resource: https://www.ebi.ac.uk/gwas

Genes (26):
AIRE, APOBR, CCDC34, CDH13, CTSB, GRHL1, HES1, IFRD1, IQGAP2, KLF11, LGR4, LSG1, PDIA6, PGAP1, PLCG2, PTCH1, PTGER3, S100Z, SH2B1, SLC5A12, SNX10, TAF1B, THSD7A, TRPM2, TSPEAR,
ZRANB2
